Organism: Homo sapiens
Source: miEAA, NPInter mature

microRNAs (43):
- hsa-miR-4259
- hsa-miR-16-1-3p
- hsa-miR-182-3p
- hsa-miR-379-3p
- hsa-miR-3146
- hsa-miR-302b-3p
- hsa-miR-302d-3p
- hsa-miR-211-5p
- hsa-miR-431-3p
- hsa-miR-301a-3p
- hsa-miR-495-3p
- hsa-miR-331-3p
- hsa-miR-522-3p
- hsa-miR-651-5p
- hsa-miR-383-5p
- hsa-miR-188-3p
- hsa-miR-634
- hsa-miR-204-5p
- hsa-miR-181a-3p
- hsa-miR-454-3p
- hsa-miR-135b-3p
- hsa-miR-4295
- hsa-miR-378a-3p
- hsa-miR-181d-5p
- hsa-miR-190b-5p
- hsa-miR-203a-3p
- hsa-miR-1301-3p
- hsa-miR-181b-5p
- hsa-miR-3529-5p
- hsa-miR-224-3p
- hsa-miR-301b-3p
- hsa-miR-449c-3p
- hsa-miR-1226-3p
- hsa-miR-3136-5p
- hsa-miR-338-3p
- hsa-miR-1278
- hsa-miR-190a-5p
- hsa-miR-223-3p
- hsa-miR-130a-3p
- hsa-miR-155-3p
- hsa-miR-151a-3p
- hsa-miR-144-3p
- hsa-miR-579-3p

microRNA set: HCN1
